Set: Chylomicron retention disease ORPHA:71
Species: Homo sapiens
Database: Enrichr library Orphanet Augmented 2021
Set type: genes associated with a disease
Resource: http://www.orphadata.org/

Genes (101):
- FBXO3 (F-box protein 3)
- LCLAT1 (lysocardiolipin acyltransferase 1)
- SPPL2A (signal peptide peptidase like 2A)
- ALG14 (ALG14 UDP-N-acetylglucosaminyltransferase subunit)
- MTO1 (mitochondrial tRNA translation optimization 1)
- ADAMTSL3 (ADAMTS like 3)
- TOGARAM1 (TOG array regulator of axonemal microtubules 1)
- TRIP11 (thyroid hormone receptor interactor 11)
- SLC35F5 (solute carrier family 35 member F5)
- DIP2C-AS1 (DIP2C antisense RNA 1)
- DBT (dihydrolipoamide branched chain transacylase E2)
- CPEB4 (cytoplasmic polyadenylation element binding protein 4)
- PCBD2 (pterin-4 alpha-carbinolamine dehydratase 2)
- IBTK (inhibitor of Bruton tyrosine kinase)
- HCFC2 (host cell factor C2)
- MIA2 (MIA SH3 domain ER export factor 2)
- BLOC1S6 (biogenesis of lysosomal organelles complex 1 subunit 6)
- ABCC9 (ATP binding cassette subfamily C member 9)
- SLC30A4 (solute carrier family 30 member 4)
- CLN5 (CLN5 lysosomal BMP synthase)
- PTGR2 (prostaglandin reductase 2)
- SPTLC3 (serine palmitoyltransferase long chain base subunit 3)
- SLC25A16 (solute carrier family 25 member 16)
- SAR1B (secretion associated Ras related GTPase 1B)
- SPATA6L (spermatogenesis associated 6 like)
- PEX13 (peroxisomal biogenesis factor 13)
- NAPG (NSF attachment protein gamma)
- AOPEP (aminopeptidase O (putative))
- NDUFS1 (NADH:ubiquinone oxidoreductase core subunit S1)
- PPARA (peroxisome proliferator activated receptor alpha)
- RPAP2 (RNA polymerase II associated protein 2)
- RAB21 (RAB21, member RAS oncogene family)
- TMEM182 (transmembrane protein 182)
- SNX13 (sorting nexin 13)
- USP8 (ubiquitin specific peptidase 8)
- SYAP1 (synapse associated protein 1)
- SLC33A1 (solute carrier family 33 member 1)
- ASPA (aspartoacylase)
- ZBTB20 (zinc finger and BTB domain containing 20)
- CLIP1 (CAP-Gly domain containing linker protein 1)
- ACADSB (acyl-CoA dehydrogenase short/branched chain)
- LIN7C (lin-7 cell polarity scaffold C)
- NUDT9 (nudix hydrolase 9)
- IYD (iodotyrosine deiodinase)
- TMEM192 (transmembrane protein 192)
- PDE4DIP (phosphodiesterase 4D interacting protein)
- GALK2 (galactokinase 2)
- BROX (BRO1 domain and CAAX motif containing)
- TBC1D8B (TBC1 domain family member 8B)
- NAALADL2 (N-acetylated alpha-linked acidic dipeptidase like 2)
- FYB2 (FYN binding protein 2)
- GOLGA4 (golgin A4)
- YIPF4 (Yip1 domain family member 4)
- UEVLD (UEV and lactate/malate dehyrogenase domains)
- FAM47E (family with sequence similarity 47 member E)
- THAP6 (THAP domain containing 6)
- TMEM59 (transmembrane protein 59)
- YIPF6 (Yip1 domain family member 6)
- ETFBKMT (electron transfer flavoprotein subunit beta lysine methyltransferase)
- MIPOL1 (mirror-image polydactyly 1)
- GK5 (glycerol kinase 5)
- NDUFA9 (NADH:ubiquinone oxidoreductase subunit A9)
- FNIP1 (folliculin interacting protein 1)
- CCDC90B (coiled-coil domain containing 90B)
- ACOX1 (acyl-CoA oxidase 1)
- PIGP (phosphatidylinositol glycan anchor biosynthesis class P)
- CCDC125 (coiled-coil domain containing 125)
- BKGD (beta-keto-L-gulonate decarboxylase)
- CYP3A5 (cytochrome P450 family 3 subfamily A member 5)
- NUBPL (NUBP iron-sulfur cluster assembly factor, mitochondrial)
- RNF103 (ring finger protein 103)
- NEDD4 (NEDD4 E3 ubiquitin protein ligase)
- ZNF280D (zinc finger protein 280D)
- RNF14 (ring finger protein 14)
- FRK (fyn related Src family tyrosine kinase)
- TMEM106B (transmembrane protein 106B)
- PURA (purine rich element binding protein A)
- ABCA6 (ATP binding cassette subfamily A member 6)
- SLC35A3 (solute carrier family 35 member A3)
- ALDH6A1 (aldehyde dehydrogenase 6 family member A1)
- ORC4 (origin recognition complex subunit 4)
- TOR1AIP2 (torsin 1A interacting protein 2)
- HIBCH (3-hydroxyisobutyryl-CoA hydrolase)
- HYKK (hydroxylysine kinase)
- FAM177A1 (family with sequence similarity 177 member A1)
- ACSM2B (acyl-CoA synthetase medium chain family member 2B)
- FAM241A (family with sequence similarity 241 member A)
- CCDC186 (coiled-coil domain containing 186)
- ODR4 (odr-4 GPCR localization factor homolog)
- SPRYD4 (SPRY domain containing 4)
- MIGA1 (mitoguardin 1)
- CCDC122 (coiled-coil domain containing 122)
- TM2D1 (TM2 domain containing 1)
- SFT2D2 (SFT2 domain containing 2)
- YAF2 (YY1 associated factor 2)
- FGGY (FGGY carbohydrate kinase domain containing)
- MKLN1 (muskelin 1)
- CFAP69 (cilia and flagella associated protein 69)
- ETFDH (electron transfer flavoprotein dehydrogenase)
- POLK (DNA polymerase kappa)
- PDE12 (phosphodiesterase 12)
